resistance to chemicals: decreased (virgineone)
Candida albicans SC5314, Candida Genome Database phenotype annotations

Parent terms: is a resistance to chemicals: decreased

Genes whose perturbation gives this phenotype (14):
- ACT1 (actin): null, heterozygous diploid, competitive growth PMID:19115836
- ARP4 (Arp4p): null, heterozygous diploid, competitive growth PMID:19115836
- ARP8 (Arp8p): null, heterozygous diploid, competitive growth PMID:19115836
- CAALFM_C200750WA (uncharacterized protein): null, heterozygous diploid, competitive growth PMID:19115836
- CMD1 (calmodulin): null, heterozygous diploid, competitive growth PMID:19115836
- CMP1 (calcineurin catalytic subunit A): null, heterozygous diploid, competitive growth PMID:19115836
- CPR6 (peptidylprolyl isomerase): null, heterozygous diploid, competitive growth PMID:19115836
- HSP104 (chaperone ATPase): null, heterozygous diploid, competitive growth PMID:19115836
- HSP90 (Hsp90 family chaperone): null, heterozygous diploid, competitive growth PMID:19115836
- INO80: null, heterozygous diploid, competitive growth PMID:19115836
- RVB1: null, heterozygous diploid, competitive growth PMID:19115836
- RVB2 (RuvB family ATP-dependent DNA helicase reptin): null, heterozygous diploid, competitive growth PMID:19115836
- SIS1 (type II HSP40 co-chaperone): null, heterozygous diploid, competitive growth PMID:19115836
- ZCF18 (Zcf18p): null, heterozygous diploid, competitive growth PMID:19115836
